G-protein alpha-subunit binding
Schizosaccharomyces pombe, Gene Ontology annotations

Binding to a G-protein alpha subunit. The alpha subunit binds a guanine nucleotide.

Identifier: GO:0001965
Synonyms: G-alpha protein subunit binding
Parent terms: is a protein binding
Aspect: molecular function
Evidence codes: IBA biological aspect of ancestor

Genes annotated directly (1):
- ric8 (synembryn ric8-like protein): enables, IBA
